microRNA set: ventricular zone neuroblast division (GO:0021847)
Species: Mus musculus
Database: miEAA, GO Annotations indirect mature

microRNAs (7):
mmu-miR-1192, mmu-miR-24-3p, mmu-miR-338-3p, mmu-miR-494-3p, mmu-miR-495-3p, mmu-miR-690, mmu-miR-758-3p
